Relations of Homo sapiens KIF17 in curated interaction databases, through Pathway Commons

KIF17 interacts with CDC42 (IntAct/BioGRID) [PMID 26496610]; FXR1 (IntAct/BioGRID) [PMID 21653829]; GFI1B (IntAct/BioGRID) [PMID 16713569]; MAGOH (IntAct/BioGRID) [PMID 26496610]; MAP3K10 (BioGRID) [PMID 9427749]; MAP3K11 (BioGRID) [PMID 9427749]; TNPO1 (IntAct) [PMID 20526328].